GO term: protein domain specific binding
Species: Arabidopsis thaliana
Database: Gene Ontology annotations
Description: Binding to a specific domain of a protein.
Identifier: GO:0019904
Synonyms: protein domain-specific binding
Parent terms: is a protein binding
Child terms with annotated genes: LRR domain binding (35); disordered domain specific binding (3)
Aspect: molecular function
Evidence codes: IEA electronic annotation; IPI physical interaction

Genes annotated directly (61):
- ACP2 (acyl carrier protein 2): enables, IPI with TOC159 PMID:24736607
- ACYB-2 (Cytochrome b561/ferric reductase transmembrane protein family): enables, IPI with TOC159 PMID:24736607; IPI with TOC132 PMID:24736607
- ALB3 (63 kDa inner membrane family protein): enables, IPI with CAO PMID:20018841
- AT1G08110 (lactoylglutathione lyase family protein / glyoxalase I family protein): enables, IPI with TOC132 PMID:24736607
- AT1G51400 (Photosystem II 5 kD protein): enables, IPI with TOC159 PMID:24736607
- AT2G22880 (VQ motif-containing protein): enables, IPI with TOC159 PMID:24736607
- AT2G26500 (cytochrome b6f complex subunit (petM)): enables, IPI with TOC159 PMID:24736607; IPI with TOC132 PMID:24736607
- AT2G45180 (Bifunctional inhibitor/lipid-transfer protein/seed storage 2S albumin superfamily protein): enables, IPI with TOC132 PMID:24736607
- AT3G28940 (AIG2-like (avirulence induced gene) family protein): enables, IPI with TOC159 PMID:24736607
- AT5G01750 (LURP-one-like protein (DUF567)): enables, IPI with TOC132 PMID:24736607
- AT5G08650 (Small GTP-binding protein): enables, IPI with TOC132 PMID:24736607
- CAB1 (chlorophyll A/B binding protein 1): enables, IPI with TOC132 PMID:24736607
- CAO (chloroplast signal recognition particle component (CAO)): enables, IPI with CPSRP54 PMID:20018841
- CCH (copper chaperone): enables, IPI with TOC159 PMID:24736607
- CHL-CPN10 (chloroplast chaperonin 10): enables, IPI with TOC132 PMID:24736607
- CPN60B (chaperonin 60 beta): enables, IPI with TOC159 PMID:24736607
- CPSRP54 (chloroplast signal recognition particle 54 kDa subunit): enables, IPI with CAO PMID:20018841
- DRT112 (Cupredoxin superfamily protein): enables, IPI with TOC159 PMID:24736607
- EMB3003 (2-oxoacid dehydrogenases acyltransferase family protein): enables, IPI with TOC159 PMID:24736607
- FAD6 (fatty acid desaturase 6): enables, IPI with TOC132 PMID:24736607
- FER1 (ferretin 1): enables, IPI with TOC132 PMID:24736607
- FNR1 (ferredoxin-NADP[+]-oxidoreductase 1): enables, IPI with TOC159 PMID:24736607
- FSD1 (Fe superoxide dismutase 1): enables, IPI with TOC132 PMID:24736607
- GPT1 (glucose 6-phosphate/phosphate translocator 1): enables, IPI with TOC159 PMID:24736607
- GSTF2 (glutathione S-transferase PHI 2): enables, IPI with TOC132 PMID:24736607
- LHB1B2 (photosystem II light harvesting complex protein B1B2): enables, IPI with TOC159 PMID:24736607
- LHCA1 (chlorophyll a-b binding protein 6): enables, IPI with TOC132 PMID:24736607
- LHCA2 (photosystem I light harvesting complex protein): enables, IPI with TOC132 PMID:24736607
- LHCA3 (PSI type III chlorophyll a/b-binding protein): enables, IPI with TOC132 PMID:24736607
- LHCA4 (light-harvesting chlorophyll-protein complex I subunit A4): enables, IPI with TOC159 PMID:24736607; IPI with TOC132 PMID:24736607
- LHCB2.1 (photosystem II light harvesting complex protein 2.1): enables, IPI with TOC132 PMID:24736607
- LHCB3 (light-harvesting chlorophyll B-binding protein 3): enables, IPI with TOC159 PMID:24736607
- LHCB4.1 (light harvesting complex photosystem II): enables, IPI with TOC159 PMID:24736607
- LHCB5 (light harvesting complex of photosystem II 5): enables, IPI with TOC159 PMID:24736607; IPI with TOC132 PMID:24736607
- MAPR3 (membrane-associated progesterone binding protein 3): enables, IPI with TOC159 PMID:24736607
- NPQ1 (non-photochemical quenching 1): enables, IPI with TOC132 PMID:24736607
- NPQ4 (Chlorophyll A-B binding family protein): enables, IPI with TOC159 PMID:24736607
- OEP16-1 (outer plastid envelope protein 16-1): enables, IPI with TOC159 PMID:24736607; IPI with TOC132 PMID:24736607
- PDE334 (ATPase, F0 complex, subunit B/B', bacterial/chloroplast): enables, IPI with TOC132 PMID:24736607
- PGR5-LIKE A (PGR5-LIKE A): enables, IPI with TOC159 PMID:24736607
- PORB (protochlorophyllide oxidoreductase B): enables, IPI with TOC132 PMID:24736607
- PSAD-1 (photosystem I subunit D-1): enables, IPI with TOC159 PMID:24736607; IPI with TOC132 PMID:24736607; IEA
- PSAD-2 (photosystem I subunit D-2): enables, IPI with TOC159 PMID:24736607; IPI with TOC132 PMID:24736607; IEA
- PSAE-1 (Photosystem I reaction centre subunit IV / PsaE protein): enables, IPI with TOC159 PMID:24736607; IEA
- PSAE-2 (photosystem I subunit E-2): enables, IPI with TOC159 PMID:24736607; IEA
- PSAF (photosystem I subunit F): enables, IPI with TOC132 PMID:24736607
- PSAL (photosystem I subunit l): enables, IPI with TOC159 PMID:24736607; IPI with TOC132 PMID:24736607
- PSAN (photosystem I reaction center subunit PSI-N, chloroplast, putative / PSI-N, putative (PSAN)): enables, IPI with TOC132 PMID:24736607
- PSBP-1 (photosystem II subunit P-1): enables, IPI with TOC159 PMID:24736607; IPI with TOC132 PMID:24736607
- PSI-P (photosystem I P subunit): enables, IPI with TOC159 PMID:24736607
- RBCS1B (Ribulose bisphosphate carboxylase (small chain) family protein): enables, IPI with TOC159 PMID:24736607; IPI with TOC132 PMID:24736607
- RBCS2B (Ribulose bisphosphate carboxylase (small chain) family protein): enables, IPI with TOC132 PMID:24736607
- RBCS3B (Ribulose bisphosphate carboxylase (small chain) family protein): enables, IPI with TOC159 PMID:24736607; IPI with TOC132 PMID:24736607
- RBL15 (RHOMBOID-like protein 15): enables, IPI with TOC159 PMID:24736607
- SSR16 (small subunit ribosomal protein 16): enables, IPI with TOC159 PMID:24736607
- TCTP (translationally controlled tumor protein): enables, IPI with TOC132 PMID:24736607
- THI1 (thiazole biosynthetic enzyme, chloroplast (ARA6) (THI1) (THI4)): enables, IPI with TOC132 PMID:24736607
- THIC (thiaminC): enables, IPI with TOC159 PMID:24736607
- TRX-M4 (thioredoxin M-type 4): enables, IPI with TOC159 PMID:24736607
- TRXF1 (thioredoxin F-type 1): enables, IPI with TOC132 PMID:24736607
- TSB1 (tryptophan synthase beta-subunit 1): enables, IPI with TOC132 PMID:24736607

Further genes annotated to more specific terms (37):
RPP1 AT5G51465 RPP4 AT1G65481 AT5G44568 AT1G36622 AT5G44578 AT5G44570 AT1G65510 RLP23 AT1G65500 AT5G36925 GAPA AT2G24195 AT1G54957 AT5G44580 AT1G65486 AT5G36907 AT5G36920 AT5G00585 AT5G08760 AT1G22890 AT1G65484 AT5G44574 PRK
AT5G44565 RLP32 AT1G22885 AT1G36640 AT1G65490 AT5G44567 AT5G44575 RLP42 AT5G44582 AT5G27765 AT5G44572 AT5G44585
